Ca(WBbt:0005980)
Caenorhabditis elegans, WormEnrichr library Anatomic Associations WormBase 2018

Set type: genes associated with an anatomical structure

Genes (10):
- scc-1 (Sister chromatid cohesion protein 1)
- inx-3 (Innexin-3)
- sun-1 (Sun domain-containing protein 1)
- sdz-36 (SKN-1 Dependent Zygotic transcript)
- sdz-4 (F-box domain-containing protein)
- mrg-1 (Mortality factor related protein 1)
- nhr-2 (Nuclear hormone receptor family member nhr-2)
- plp-1 (Transcriptional activator plp-1)
- sdz-33 (F-box associated domain-containing protein sdz-33)
- mes-3 (Polycomb protein mes-3)
